NECTIN3 (Homo sapiens): relations recorded in curated interaction databases

NECTIN3 interacts with AFDN (IntAct/BioGRID/HPRD) [PMID 10744716, 11024295, 15811349]; ASPH (IntAct/BioGRID) [PMID 26186194, 28514442, 33961781]; BAG3 (BioGRID) [PMID 23824909]; BTNL2 (BioGRID) [PMID 33961781]; CD81 (IntAct) [PMID 32900848]; CD9 (IntAct) [PMID 26686862]; CDC42 (BioGRID) [PMID 31871319]; CFTR (IntAct) [PMID 36012204]; CHMP4B (IntAct/BioGRID) [PMID 26496610]; CLEC4A (BioGRID) [PMID 33961781]; COL14A1 (IntAct/BioGRID) [PMID 26186194, 28514442]; CYSRT1 (IntAct/BioGRID) [PMID 32296183]; DBN1 (IntAct) [PMID 23750010]; ERO1B (IntAct/BioGRID) [PMID 26186194, 28514442]; FBXO2 (IntAct/BioGRID) [PMID 26186194, 28514442, 33961781]; FBXO7 (IntAct/BioGRID) [PMID 26496610]; FLNA (IntAct) [PMID 32814053]; HFE (BioGRID) [PMID 33961781]; HRAS (IntAct) [PMID 30194290]; INPP5K (IntAct/BioGRID) [PMID 26186194, 28514442, 33961781]; KCNK3 (IntAct) [PMID 36012204]; KRAS (IntAct/BioGRID) [PMID 30194290, 30639242]; KRTAP1-1 (IntAct/BioGRID) [PMID 32296183]; KRTAP1-3 (IntAct/BioGRID) [PMID 32296183]; KRTAP10-3 (BioGRID) [PMID 25416956].
NECTIN3 interacts with KRTAP10-7 (IntAct/BioGRID) [PMID 25416956]; KRTAP10-8 (IntAct/BioGRID) [PMID 25416956, 32296183]; KRTAP10-9 (IntAct/BioGRID) [PMID 25416956]; KRTAP4-1 (IntAct/BioGRID) [PMID 32296183]; KRTAP4-2 (IntAct/BioGRID) [PMID 25416956]; KRTAP5-11 (IntAct/BioGRID) [PMID 32296183]; KRTAP5-9 (IntAct/BioGRID) [PMID 32296183]; KRTAP9-3 (IntAct/BioGRID) [PMID 32296183]; LGALS1 (BioGRID) [PMID 33961781]; LGALS8 (BioGRID) [PMID 26186194, 33961781]; MAK (IntAct/BioGRID) [PMID 26186194, 28514442, 33961781]; NBPF19 (BioGRID) [PMID 32296183]; NECTIN1 (IntAct/DIP/BioGRID/HPRD) [PMID 12011057, 21982860, 22902367, 26186194, 28514442, 33961781]; NECTIN2 (IntAct/DIP/BioGRID/HPRD) [PMID 12011057, 21982860, 22902367, 23758976, 26186194, 28514442 and 1 more]; NLRP3 (IntAct/BioGRID) [PMID 26496610]; NOTCH2NLA (IntAct/BioGRID) [PMID 25416956, 31515488, 32296183]; NOTCH2NLC (IntAct) [PMID 32296183]; NPTX1 (IntAct/BioGRID) [PMID 26186194, 28514442, 33961781]; NRAS (IntAct/BioGRID) [PMID 30194290, 30639242]; OTX1 (IntAct/BioGRID) [PMID 32296183]; PARD3 (BioGRID/HPRD) [PMID 12515806]; PCDHB3 (BioGRID) [PMID 33961781]; PDK1 (IntAct/BioGRID) [PMID 26496610]; PICK1 (BioGRID) [PMID 33961781]; PKHD1 (BioGRID/HPRD) [PMID 12515806].
NECTIN3 interacts with PPP4R3A (IntAct/BioGRID) [PMID 26496610]; PVR (IntAct/DIP/BioGRID/HPRD) [PMID 12759359, 22902367]; RAB11A (BioGRID) [PMID 37232246]; RAB25 (BioGRID) [PMID 37232246]; RAC1 (BioGRID) [PMID 31871319]; RAC2 (BioGRID) [PMID 31871319]; RAC3 (BioGRID) [PMID 31871319]; RGS20 (IntAct/BioGRID) [PMID 25416956]; RHOA (BioGRID) [PMID 31871319]; RHOB (BioGRID) [PMID 31871319]; RHOC (BioGRID) [PMID 31871319]; RHOD (BioGRID) [PMID 31871319]; RHOF (BioGRID) [PMID 31871319]; RHOG (BioGRID) [PMID 31871319]; RHOH (BioGRID) [PMID 31871319]; RHOJ (BioGRID) [PMID 31871319]; RHOQ (BioGRID) [PMID 31871319]; RHOU (BioGRID) [PMID 31871319]; RHOV (BioGRID) [PMID 31871319]; RND1 (BioGRID) [PMID 31871319]; RND2 (BioGRID) [PMID 31871319]; RND3 (BioGRID) [PMID 31871319]; RNF149 (BioGRID) [PMID 33961781]; SDCBP (IntAct) [PMID 26787460]; SDF2 (BioGRID) [PMID 26186194].
NECTIN3 interacts with SDF2L1 (IntAct/BioGRID) [PMID 28514442]; SPPL2B (BioGRID) [PMID 33961781]; TGOLN2 (BioGRID) [PMID 35696571]; TIGIT (IntAct/BioGRID) [PMID 21982860]; TMEM106A (BioGRID) [PMID 33961781]; VIRMA (BioGRID) [PMID 29507755].
NECTIN3 is in a complex with PDZD11 (CORUM) [PMID 27044745].